Compound: SEMAGACESTAT
Species: Homo sapiens
Database: Probes & Drugs

Targets (6):
- APH1A (aph-1A gamma-secretase subunit): modulator
- APH1B (aph-1B gamma-secretase subunit): modulator
- NCSTN (nicastrin): modulator
- PSEN1 (presenilin 1): inhibitor, modulator; biochemical pActivity 7.82
- PSEN2 (presenilin 2): inhibitor; biochemical pActivity 8.03; cellular pActivity 7.2; drug target
- PSENEN (presenilin enhancer, gamma-secretase subunit): modulator
